# asic4

Organism: Homo sapiens
Source: Harmonizome dataset GeneRIF Biological Term Annotations
Set type: biological term
Association: gene-biological term associations from literature-supported statements describing functions of genes
Measurement: association by literature curation

acid sensing (proton gated) ion channel family member 4. This gene belongs to the superfamily of acid-sensing ion channels, which are proton-gated, amiloride-sensitive sodium channels. These channels have been implicated in synaptic transmission, pain perception as well as mechanoperception. This gene is predominantly expressed in the pituitary gland, and was considered a candidate for paroxysmal dystonic choreoathetosis (PDC), a movement disorder, however, no correlation was found between mutations in this gene and PDC. [provided by RefSeq, Feb 2012] (NCBI Entrez Gene Database, 55515)

Genes (2):
- ASIC1 (acid sensing ion channel subunit 1)
- ASIC4 (acid sensing ion channel subunit family member 4)
